microRNA set: NONHSAG023101
Species: Homo sapiens
Database: miEAA, NPInter precursor

microRNAs (1):
hsa-mir-24-1
